Stromal cells, Intestine
Homo sapiens, ScType database

Tissue: Intestine

Expressed markers (15):
ITGA11 FZD10 CTD-2541J13.1 RP11-13P5.2 MSC CXCL14 MMP27 AC002511.2 RP5-1077H22.1 LINC03007 RP1-283K11.3 RP1-288H2.4 CTD-2334D19.1 PDGFRA AC002511.3
